# HOXA13 (homeobox A13)

Organism: Homo sapiens
Source: ChEA3, ARCHS4 co-expression library
Content: the 300 genes whose expression follows the factor's most closely across public RNA-seq samples

Co-expressed genes (300):
KRT8P4, OR2H4P, LINC00431, HNRNPA3P14, HRH1, SLC6A5, FABP5P14, PPM1E, LYZL1, FAM197Y2, ZFP92, CA13, HOXA11, SNURFL, IRS4, CUX2, HOXA10, FAM197Y6, KLHL15, FAM197Y8, ITPRIPL2, SAP30BP, TRIM31, TMEM244, EDA,
ZNF703, FOXC1, PTER, LYZL2, TBX3, ADAMTS1, KLK2, HOXD13, HOXD10, ZNF711, OR51E2, RCCD1, DPRXP7, AR, FOXRED2, TMPRSS2, BCOR, HOXB6, MKX, HOXA9, HOXD11, NKX3-1, UBA2, CES3, TICRR,
MAZ, SPEN, NCAPD3, SIM2, HOXB9, ACP3, ZNF503, HNRNPL, PRAC1, DKK1, GCN1, SLC45A3, NUFIP2, IPO7, UBE3C, CANT1, MLEC, TRGV9, PRKDC, TM9SF3, IRAK1, ZNF664, ADGRA2, NRIP2, ACACA,
CLUH, HNRNPU, EEF2, SMC1A, MYBBP1A, HOXC11, HNRNPUL1, LYPLA2P2, KRT8P29, DUX4L18, ICMT, HDLBP, GTF3C1, PRRC2A, TRRAP, HOXC4, IHH, PLCD3, KRT18P27, PRPF8, NUDT7, GOLGA2P7, LRRC59, BRD2, ENTR1,
TBX18, EIF4G1, IFNLR1, WNT5A, LMNB2, SMAD6, SAPCD2, H2AX, XPC, TOMM20, SCML1, ATP8B1, HUWE1, NKX2-4, SERBP1, POLE, CMTM4, ZNF598, KLK4, NUP155, PTCHD1, HOXA5, RPL4, CWH43, SLC7A1,
GLO1, NOX1, SLC25A10, U2AF2, FKBP14, H3C13, H3C15, H3C14, ATAD3A, OXTR, GNPNAT1, IGFL2, SETD7, H4C2, H2AC4, NXPE1, H3C2, NUP205, DDX11, IQGAP3, LGALS4, MNX1, HASPIN, MYLK, AMOT,
SHROOM3, BAG2, URI1, HOXB13, KLF5, SRCAP, SLC1A5, KATNAL2, MTA1, HOXA6, OSR2, FAM120A, KPNB1, ZNF768, DVL1, KDM5C, NSD1, PKN3, CDH17, DAZAP1, HCFC1, INCENP, DUS1L, GOLM1, URB2,
NXPE4, LRP5, SSRP1, LDHAL6CP, TEAD1, BLTP2, CCDC85C, SIX4, PM20D2, RASA4B, ST14, URB1, DHFR, RRP1B, TNPO1, H2BC5, POF1B, SKI, RCC1, MYH14, DEPDC1, FOXA1, TMEM54, ATAD2, PTPN11,
ZNF282, ESPL1, CDC25A, STEAP2, SF3B3, RAD23B, H2AC7, SEC16A, SRGAP1, ANKRD52, RNF40, TFDP1, PABPC4L, ACTN4, SLC9A2, CSNK1E, POLR1A, CAD, GIPC1, TTLL12, AKT1S1, PCNX3, PLCB3, H2AC12, TNFRSF11B,
IPO5, POLR3D, RLIM, IRF2BP1, SMG5, KMT2D, B3GNT3, HOXC6, PGAM5, ITPR3, AMD1, MYO1C, BAIAP2L1, GPA33, FRMD6, PSG5, FAM3D, BICDL2, NOC2L, RBM45, YBX1, KRT20, NET1, SP1, MGAT4B,
DARS2, NUP133, NOM1, MS4A12, FBLIM1, ZNF629, SCRIB, MYO1D, KLK3, PHB2, LARP1, PAK4, TAF15, TSSK5P, PIP5K1A, H2BC11, EXO1, BPNT2, EXT1, NDRG1, CANX, GPX2, TMEM238L, SAMD11, TRIM28,
SLC4A2, TNRC18, NCR3LG1, TRIO, DSG2, GTF3C4, PMEPA1, PTRH1, LAMC1, NCAPD2, FAT1, DNM1P47, PANK3, CAPN15, SLC12A2, EIF3B, MST1R, SACK1H, GANAB, CDX2, SPON2, FLNB, CDX1, H1-4, KIF7
